microRNA set: RP11-729L2.2
Species: Homo sapiens
Database: miEAA, NPInter mature

microRNAs (6):
hsa-miR-187-3p, hsa-miR-3681-3p, hsa-miR-33a-3p, hsa-miR-135b-5p, hsa-miR-216a-3p, hsa-miR-33b-3p
